Organism: Homo sapiens
Source: Gene Ontology annotations
Aspect: biological process
Evidence codes: IDA direct assay; IMP mutant phenotype; NAS non-traceable author statement

Genes annotated directly (10):
- HAUS6 (HAUS augmin like complex subunit 6): involved in, NAS PMID:30044976
- HAUS3 (HAUS augmin like complex subunit 3): involved in, NAS PMID:30044976
- NME7 (NME/NM23 family member 7): involved in, IMP PMID:24807905
- HAUS2 (HAUS augmin like complex subunit 2): involved in, NAS PMID:30044976
- HAUS4 (HAUS augmin like complex subunit 4): involved in, NAS PMID:30044976
- HAUS7 (HAUS augmin like complex subunit 7): involved in, NAS PMID:30044976
- HAUS8 (HAUS augmin like complex subunit 8): involved in, NAS PMID:30044976
- HAUS5 (HAUS augmin like complex subunit 5): involved in, NAS PMID:30044976
- HAUS1 (HAUS augmin like complex subunit 1): involved in, NAS PMID:30044976
- EML2 (EMAP like 2): involved in, IDA PMID:11694528

Complexes and other annotated entities (1):
- HAUS complex: involved in, NAS PMID:30044976

Further genes annotated to more specific terms (9):
- PDE4DIP (phosphodiesterase 4D interacting protein)
- CKAP5 (cytoskeleton associated protein 5)
- DCTN1 (dynactin subunit 1)
- PAK1 (p21 (RAC1) activated kinase 1)
- ARHGEF7 (Rho guanine nucleotide exchange factor 7)
- MECP2 (methyl-CpG binding protein 2)
- GIT1 (GIT ArfGAP 1)
- HSPA1A (heat shock protein family A (Hsp70) member 1A)
- HSPA1B (heat shock protein family A (Hsp70) member 1B)

GO term: regulation of microtubule nucleation
Any process that modulates the rate, frequency or extent of microtubule nucleation. Microtubule nucleation is the 'de novo' formation of a microtubule, in which tubulin heterodimers form metastable oligomeric aggregates, some of which go on to support formation of a complete microtubule. Microtubule nucleation usually occurs from a specific site within a cell.
Identifier: GO:0010968
Parent terms: is a regulation of microtubule polymerization
Regulates: regulates microtubule nucleation
Child terms with annotated genes: positive regulation of microtubule nucleation (8); negative regulation of microtubule nucleation (1)
